GO term: regulation of collateral sprouting in absence of injury
Species: Danio rerio
Database: Gene Ontology annotations
Description: Any process that modulates the frequency, rate or extent of collateral sprouting in the absence of injury.
Identifier: GO:0048696
Parent terms: is a regulation of collateral sprouting
Regulates: regulates collateral sprouting in absence of injury
Aspect: biological process
Evidence codes: IGI genetic interaction; IMP mutant phenotype

Genes annotated directly (5):
- casp9 (caspase 9, apoptosis-related cysteine peptidase): acts upstream of or within, IGI with ZFIN:ZDB-MRPHLNO-080809-1, ZFIN:ZDB-MRPHLNO-101025-4 PMID:24385488; IMP PMID:24385488
- mapk14a (mitogen-activated protein kinase 14a): acts upstream of or within, IGI with ZFIN:ZDB-MRPHLNO-101025-4, ZFIN:ZDB-MRPHLNO-110406-1 PMID:24385488; IMP PMID:24385488
- pard3ab (par-3 family cell polarity regulator alpha, b): acts upstream of or within, IGI with ZFIN:ZDB-MRPHLNO-140703-4, ZFIN:ZDB-MRPHLNO-140703-5 PMID:24218155; IMP PMID:24218155
- pik3ca (phosphatidylinositol-4,5-bisphosphate 3-kinase, catalytic subunit alpha): acts upstream of or within, IGI with ZFIN:ZDB-MRPHLNO-140703-6, ZFIN:ZDB-MRPHLNO-140703-7 PMID:24218155; IMP PMID:24218155
- plxna3 (plexin A3): acts upstream of or within, IMP PMID:23349787
